Organism: Homo sapiens
Source: ChEA3 tissue library, lymphatic
Content: genes co-expressed with the factor in samples of this tissue

Co-expressed genes (300):
SLU7, MED1, BLOC1S5, ZNF253, TDP1, UTP23, MEX3C, GPBP1, ZSCAN12, MORC3, ABI1, CRNKL1, WDR76, ZBTB33, PJA1, SFMBT1, NSG1, ZBTB14, GLRA3, RAB8B, POLR2B, DDX46, SINHCAF, TOPORS, NEMP1,
SENP1, NFYA, DDX18, CDCA7L, DCAF17, STAG1, SLC38A1, AP3B1, PACC1, ZDHHC2, BAG5, ZNF101, METTL14, ZNF595, FIP1L1, ZNF33A, ZNF256, CYFIP2, ATF1, ZBTB1, OSBPL11, ZSCAN9, HNRNPR, PPIL4, RSBN1,
DARS1, UBE2D3, ZNF134, USP47, CEP135, CNTRL, GALNT8, KBTBD8, POLR2D, P2RY10, ACTR8, PPHLN1, RHOH, FCMR, SART3, CRLF3, PRORP, AATF, RBL1, SP140, TMX4, ZNF737, ZNF830, DDX27, EBAG9,
BEND4, ELF1, UIMC1, MATR3, KRR1, RP11-849F2.7, USP37, PHIP, WDR48, OMA1, ZNF836, WNT3, UPRT, RAB39B, ZKSCAN4, CENPC, DBR1, SMC1B, RLF, CHI3L2, NDUFAF7, ZNF260, APEX1, LY9, SWT1,
ZNF317, CEP97, ARHGAP25, KIF2A, MSH3, ZNF880, SLTM, SMC6, ZNF227, DDX50, SAXO6, TAF7, CCDC66, RHBDD1, ZNF804A, ZNF146, ZNF100, PLEKHA8P1, ZIK1, GPATCH11, DDX6, CEP57, PYHIN1, C19orf84, ZNF644,
USP1, BCL2, THUMPD1, ZNF510, MAPDA, GPR18, ARID4A, ZSCAN16, PDCL3P5, CNOT8, TAGAP, APPL1, ZGRF1, ZNF551, ZHX2, FAM107B, DHX9, NGDN, NOL11, ZBTB11, RNGTT, CXCR5, EMB, FOXJ3, ZNF669,
EPB41, TXLNB, WAC, APOBEC3C, CDC42SE2, SP4, AP1AR, LAX1, GDF11, SMARCC1, TASL, TMEM39A, PHF3, ARID4B, MFHAS1, PHEX, USPL1, ISY1, TCEANC2, DAP3P2, PDE4B, ZSCAN26, NEK4, TYW2, NUP153,
ZBTB24, TIMELESS, BIRC3, EPS15L1, HNRNPDL, LIN54, RAD21, MIS12, ABCF1, TTF1, ANP32A, ILF2, RP11-213G2.3, BCLAF1, RNF34, SMIM14, FAM81A, OXSR1, PRPF38A, ZFP62, RNMT, CCDC174, FBXL14, HMGN4, TRIM34,
CHML, QRSL1, CCDC42, RPL14P1, DCLRE1C, WIPF1, TRIM61, IRF2, VPS4B, PPP1R17, HNRNPA1P9, ZNF85, TGS1, SAAL1, SUDS3, DDX20, OTUD1, ZNF430, RFC1, ZNF507, CMTR2, RP11-366M4.11, G3BP2, RTN4IP1, TUNAR,
EIF1P3, PRPS2, FANCM, KPNA1, TAF3, GDI2, NCOA3, AC079776.4, DHFR2, PNRC2, CPAP, ZC4H2, WNT16, N4BP2, BRAP, ZNF827, NAA16, HDAC1, IFT57, BNIP3P41, ESCO1, RP4-613B23.5, WDR53, RFX7, DAXX,
PPIAP22, EPC2, RBM8B, STRBP, EFL1, PLCL2, FBXO33, SLC7A6OS, HDAC9, SYCE2, CD83, FAM177B, DHX15, PRDM2, ZNF138, SUMO2P4, WDCP, SRP72, NBN, GLYATL1B, EZR, TIFA, ACTR3, ASB7, CACYBP,
PLEKHA2, BPTF, MRPL30P1, RANBP6, CTD-2561J22.2, YEATS4, RP1-241P17.4, DZIP3, SAMTOR, EMSY, CXCR4, SP3, TP53BP1, CHL1, SRSF3, GNA13, ZNF726, SNX25, SLAIN2, ZNF165, FASTKD5, SUMO2P7, TOP2B, PRIM1, ARPP19

Transcription factor: ZNF184 (zinc finger protein 184)
